GO term: positive regulation of striated muscle cell differentiation
Species: Sus scrofa
Database: Gene Ontology annotations
Description: Any process that activates or increases the frequency, rate or extent of striated muscle cell differentiation.
Identifier: GO:0051155
Synonyms: up regulation of striated muscle cell differentiation; up-regulation of striated muscle cell differentiation; upregulation of striated muscle cell differentiation
Parent terms: is a positive regulation of muscle cell differentiation; is a regulation of striated muscle cell differentiation
Regulates: positively regulates striated muscle cell differentiation
Child terms with annotated genes: positive regulation of myotube differentiation (8); positive regulation of skeletal muscle fiber development (7); positive regulation of sarcomere organization (3); positive regulation of cell growth involved in cardiac muscle cell development (1); positive regulation of cardiac muscle cell differentiation (4)
Aspect: biological process
Evidence codes: IEA electronic annotation

Genes annotated directly (1):
- MESP1 (mesoderm posterior bHLH transcription factor 1): involved in, IEA

Further genes annotated to more specific terms (21):
SHOX2, MAML1, FRMD4B, CYP26B1, ACTN3, SMYD1, MEF2C, EDN1, MYOD1, BMP10, TGFB1, MYF5, MMP14, RBM24, MYOCD, ARRB2, PIEZO1, MYF6, ATP11A, MYOG, PROX1
